GO term: intermediate filament polymerization
Species: Gallus gallus
Database: Gene Ontology annotations
Description: Assembly of intermediate filaments by the addition of component monomers to a filament. Polymerization of intermediate filament proteins results from interactions among several distinct binding sites on the constituent proteins. Nuclear lamin head-to-tail polymers arise from one such interaction. Deletion analysis localized the binding sites to the ends of the rod domain that are highly conserved among all intermediate filament proteins. Data indicate that one type of interaction in intermediate filament protein polymerization is the longitudinal binding of dimers via the conserved end segments of the coiled-coil rod domain.
Identifier: GO:0045107
Parent terms: is a intermediate filament polymerization or depolymerization; is a protein polymerization
Aspect: biological process
Evidence codes: IDA direct assay

Genes annotated directly (1):
- DES (desmin): involved in, IDA PMID:8634266
